# RNA-templated DNA biosynthetic process

Organism: Drosophila melanogaster
Source: Gene Ontology annotations
Aspect: biological process
Evidence codes: IEA electronic annotation

A DNA biosynthetic process that uses RNA as a template for RNA-dependent DNA polymerases (e.g. reverse transcriptase) that synthesize the new strand.

Genes annotated directly (1):
- CHKov1 (CHK domain ov1): involved in, IEA

Further genes annotated to more specific terms (3):
- rad50 (rad50)
- RPA1 (Replication protein A1)
- Gar1 (Gar1 ribonucleoprotein)

Identifier: GO:0006278
Synonyms: RNA-dependent DNA biosynthetic process
Parent terms: is a DNA biosynthetic process
Child terms with annotated genes: telomere maintenance via telomerase (3)
